Organism: Arabidopsis thaliana
Source: miEAA, miRBase Seed family mature

microRNAs (1):
- ath-miR830-3p

microRNA set: AACUAUU
